Organism: Mus musculus
Source: MSigDB 2026.2.Mm, tumour phenotype ontology

Members (92):
Afp, Agtr2, Ahrr, Ar, Arl6ip5, Brca2, Cacfd1, Camk2g, Ccl2, Cd34, Cd96, Cda, Cdiptos, Cdkn1b, Cdkn2a, Cebpb, Chd1l, Cyp1a2, Cyp1b1, Cyp2e1, Dancr, Dek, Dlat, Dnajc27, Endov,
Ephx1, Fgf22, Foxn1, Fxyd5, Fzr1, Gata6os, Hcst, Hipk1, Hras, Ier3, Ighg2c, Il12b, Il1r1, Il23a, Il6, Il6ra, Itgb1, Kdm4c, Klk6, Lonp1, Loxl2, Lypd3, Mapkapk2, Mgat3, Mif,
Mir21a, Mir301, Mki67, Mmp11, Mmp19, Mpg, Mtdh, Muc4, Myd88, Ncapd2, Neu3, Pgc, Pik3ca, Pla2g4a, Plce1, Prdx1, Ptger1, Ptger2, Ptger4, Ptgs2, Ptp4a3, Ptprj, Pvr, Ralgds, Retnlb,
Skil, Spp1, Stag1, Strap, Terc, Tert, Tiam1, Tlr4, Tnf, Tnfaip8l3, Tnik, Trem1, Trim27, Trp53, Usp4, Zfp280c, Zfp746

Set: MPT_DECREASED_INCIDENCE_OF_TUMORS_BY_CHEMICAL_INDUCTION
lower than normal frequency of tumor incidence induced by one or more chemical carcinogens or mutagens
Exact source: MP:0004502
